Human parvovirus B19 isolate AU: curated Gene Ontology annotations
Source: UniProt-GOA
Evidence codes: ISS sequence or structural similarity

A2-type glycerophospholipase activity (molecular function, GO:0004623)
- P07299 (Minor capsid protein VP1): enables, ISS

ATP hydrolysis activity (molecular function, GO:0016887)
- NS1 (Initiator protein NS1): enables, ISS

host cell cytoplasm (cellular component, GO:0030430)
- P07299: located in, ISS

host cell nucleus (cellular component, GO:0042025)
- P07299: located in, ISS
- NS1: located in, ISS
